# REL (REL proto-oncogene, NF-kB subunit)

Organism: Homo sapiens
Source: ChEA3 tissue library, other lower GI
Content: genes co-expressed with the factor in samples of this tissue

Co-expressed genes (300):
ZNF451, RICTOR, ZNF292, ATAD2B, RPAP2, ZBTB37, ASB3, SMAD2, BRWD1, JMJD1C, FAM241A, FRK, ATM, ZNF91, SMCHD1, MIPOL1, SFT2D2, AC092881.1, CHD1, RALGAPA1, USP15, WDPCP, GDAP2, NIPBL, PHF20L1,
KPNA5, HERC4, INTS6, RIF1, DENND4A, KYNU, CLN5, KIAA1328, PARP15, DMXL1, PHF3, RP11-536C10.3, MMS22L, TRIP11, TRPM7, PHC3, TET2, MAB21L3, ZBED6, PPIP5K2, RAPGEF6, OTULIN, BLTP1, NEDD4, SETX,
NPAT, N4BP2, PHIP, DOP1A, ZNF124, BAZ2B, SHPRH, ARFGEF1, BIRC6, ZC3H11D, UBR3, UBR1, MARCHF1, CCNH, RC3H1, MGA, TBL1XR1, BMPR1A, HLA-DQA1, MDM4, ARHGAP15, AGO3, ATP9B, SMG1P3, ZNF407,
AKAP9, CFLAR, ZDHHC21, TMEM182, ARID2, MLH3, MKLN1, FGD6, RGPD8, RLIM, PLEKHA3, ZNF644, RO60, DENND4C, CRYBG3, TAS2R64P, ZNF264, ZNF141, MED13, SPATA6L, ZNF148, RNF169, LNPEP, SCAF11, VCPIP1,
NOPCHAP1, ALPK1, USP34, ATF7IP, SKIL, SNX13, ZNF280D, MON2, ZNF207, LIN7C, PCM1, FBXL4, TAS2R30, RGPD6, FAM228B, ZNF484, CYB5R4, ZNF638, SMG1, SRD5A1, EVI5, TNRC6B, ZNF587B, WAPL, VPS13C,
USP37, AC073052.1, RP11-631M6.3, CPLANE1, PTPN4, ZNF562, ZNF800, ZZZ3, ERCC6, TPR, CCDC125, UTRN, GPR18, ODF2L, CHD2, ICE2, ASH1L, STAG1, TAS2R15P, ITPR2, FAM135A, COL10A1, AC023271.1, ZNF121, MYO9A,
ZNF782, CLASP2, ZNF678, ZNF493, DST, N4BP2L2, FNIP1, UBR5, PIK3C3, TOGARAM1, MYCBP2, CDK17, NF1, SPG11, MBD5, MORC3, LRBA, USF3, FSIP2, ARL5A, DICER1, ARMC8, DCP2, GPRIN3, CHD9,
PARP8, ARHGAP5, NHLRC2, ZNF37A, KIAA0825, PIAS2, RLF, AQR, SBNO1, ZNF460, ERBIN, SENP5, CNOT6L, HACE1, USP45, RANBP2, CEP350, HOOK3, UNC80, IFNK, FER, PUS7L, SENP6, UBR2, RP11-1264N5.1,
LCLAT1, ARID1B, DNTTIP2, ZNF780A, TRIM13, SECISBP2, ZSCAN30, CACUL1, ZNF254, INO80D, DOCK7, AL023806.1, DDHD1, USP33, STAG2, ERCC6L2, UGGT2, PTBP2, HECTD1, PHACTR2, MAN1A2, PIK3C2A, WDR7, SSBP2, RP11-231N9.1,
GS1-165B14.2, DOCK10, XRCC2, WASHC4, GOLGB1, NRIP1, ITK, ZMYM2, BPTF, VPS13A, AHR, ARIH1, BRWD3, ACAP2, PRR14L, PDK1, SLC35F5, RAD17P2, HELB, TPP2, RP11-437B10.1, ALMS1, TAS2R46, RAD51AP1P1, RP11-225N10.3,
JAK2, ATR, PIK3CA, RTTN, FGF13, ZBTB44, MAP3K1, TYW5, RB1CC1, BRD10, ZNF480, KLHL24, PRDM5, TRIP12, CD47, NUP155, PDS5A, ZNF780B, ZNF81, CPSF2, COP1, PARP14, ANKRD44, RABGAP1L, RAB3GAP2,
TAS2R50, C9orf72, RELCH, TOR1AIP2, XPO4, AVL9, CNTRL, CFAP69, CEP192, NAA25, CCDC169, ATP5PDP4, GNAI3, RNF152, KDM7A, ZFC3H1, PGAP1, EYS, ATP7A, PDHA1P1, ATXN7, AC000367.1, UBA6, MCM9, THADA
